Organism: Homo sapiens
Source: GTRD 20.06 (part 9 of 9)
Method: at least one ChIP-seq meta-cluster of the factor in the promoter, -1000 to +100 bp from the transcription start site

Bound genes, continued:
STPG2, STPG3-AS1, STPG4, STRA6, STRADA, STRADB, STRAP, STRBP, STRC, STRIP1, STRIP2, STRN, STRN3, STRN4, STT3A, STT3A-AS1, STT3B, STUB1, STUB1-DT, STUM, STX10, STX11, STX12, STX16, STX16-NPEPL1,
STX17, STX18, STX18-AS1, STX1A, STX1B, STX2, STX3, STX4, STX5, STX5-DT, STX6, STX8, STXBP1, STXBP2, STXBP3, STXBP4, STXBP5, STXBP5-AS1, STXBP5L, STYK1, STYX, STYXL1, SUB1, SUCLA2, SUCLA2-AS1,
SUCLG1, SUCLG2, SUCLG2-DT, SUCO, SUDS3, SUFU, SUGCT, SUGP1, SUGP2, SUGT1, SUGT1-DT, SUGT1P1, SUGT1P3, SUGT1P4-STRA6LP, SUGT1P4-STRA6LP-CCDC180, SULF1, SULF2, SULT1A1, SULT1A2, SULT1B1, SULT1C2, SULT1C4, SULT2A1, SULT2B1, SULT6B1,
SUMF2, SUMO1, SUMO2, SUMO3, SUN1, SUN2, SUN3, SUN5, SUOX, SUPT16H, SUPT20H, SUPT3H, SUPT4H1, SUPT5H, SUPT6H, SUPT7L, SUPV3L1, SURF1, SURF2, SURF4, SUSD1, SUSD2, SUSD3, SUSD4, SUSD5,
SUSD6, SUV39H1, SUV39H2, SUZ12, SV2A, SV2B, SV2C, SVBP, SVEP1, SVIL, SVIL-AS1, SVIP, SVOP, SVOPL, SWAP70, SWI5, SWSAP1, SWT1, SYAP1, SYBU, SYCE1L, SYCE2, SYCE3, SYCN, SYCP1,
SYCP2, SYCP2L, SYCP3, SYDE1, SYDE2, SYF2, SYK, SYMPK, SYN1, SYN2, SYN3, SYNC, SYNCRIP, SYNDIG1, SYNE1, SYNE1-AS1, SYNE2, SYNE3-AS1, SYNE4, SYNGAP1, SYNGR2, SYNGR3, SYNGR4, SYNJ1, SYNJ2,
SYNJ2BP, SYNJ2BP-COX16, SYNM, SYNPO, SYNPO2, SYNPO2L, SYNPO2L-AS1, SYNPR, SYNRG, SYP, SYPL1, SYPL1P2, SYPL2, SYS1, SYS1-DBNDD2, SYT1, SYT10, SYT11, SYT12, SYT14, SYT17, SYT3, SYT4, SYT5, SYT6,
SYT7, SYT8, SYT9, SYT9-AS1, SYTL1, SYTL2, SYTL3, SYVN1, SZRD1, SZT2, TAAR7P, TAB1, TAB2, TAB3, TAC1, TACC1, TACC2, TACC3, TACO1, TACR1, TACR1-AS1, TACSTD2, TADA1, TADA2A, TADA2B,
TADA3, TAF1, TAF10, TAF11, TAF12, TAF13, TAF15, TAF1A, TAF1A-AS1, TAF1B, TAF1C, TAF1D, TAF2, TAF3, TAF4, TAF4B, TAF5, TAF5L, TAF6, TAF6L, TAF7, TAF8, TAF9, TAF9B, TAFA2,
TAFA4, TAFA5, TAFAZZIN, TAGAP, TAGAP-AS1, TAGLN2, TAGLN2P2, TAGLN3, TALDO1, TAMALIN, TAMM41, TANC1, TANC2, TANGO2, TANGO6, TANK, TAOK1, TAOK2, TAOK3, TAP1, TAP2, TAPBP, TAPBPL, TAPT1, TAPT1-AS1,
TARBP1, TARBP2, TARDBP, TARID, TARS1, TARS2, TARS3, TAS1R1, TAS1R3, TAS2R1, TAS2R2, TAS2R38, TASL, TASOR, TASOR2, TASP1, TAT-AS1, TATDN1, TATDN2, TATDN3, TAX1BP1, TAX1BP1-AS1, TAX1BP3, TBC1D1, TBC1D10A,
TBC1D10B, TBC1D10C, TBC1D12, TBC1D13, TBC1D14, TBC1D15, TBC1D16, TBC1D17, TBC1D19, TBC1D2, TBC1D20, TBC1D22A, TBC1D22B, TBC1D23, TBC1D24, TBC1D25, TBC1D2B, TBC1D30, TBC1D31, TBC1D32, TBC1D3P7, TBC1D4, TBC1D5, TBC1D8, TBC1D8-AS1,
TBC1D9, TBC1D9B, TBCA, TBCB, TBCC, TBCCD1, TBCD, TBCEL, TBCK, TBILA, TBK1, TBKBP1, TBL1X, TBL1XR1, TBL2, TBL3, TBP, TBPL1, TBX1, TBX10, TBX15, TBX18, TBX2, TBX21, TBX3,
TBX4, TBX5, TBX6, TBXA2R, TBXAS1, TBXT, TC2N, TCAF1, TCAF2, TCAIM, TCAM1P, TCAP, TCEA1, TCEA2, TCEAL1, TCEAL3, TCEAL4, TCEAL8, TCEANC, TCEANC2, TCERG1, TCERG1L, TCF12, TCF19, TCF20,
TCF24, TCF25, TCF3, TCF4, TCF7, TCF7L1, TCF7L1-IT1, TCF7L2, TCFL5, TCHP, TCIM, TCIRG1, TCL1A, TCN1, TCN2, TCOF1, TCP1, TCP11L1, TCP11L2, TCP1P3, TCTA, TCTN1, TCTN2, TCTN3, TDG,
TDH, TDP1, TDP2, TDRD10, TDRD12, TDRD3, TDRD7, TDRD9, TDRKH, TDRKH-AS1, TDRP, TEAD1, TEAD1-AS1, TEAD2, TEAD3, TEAD4, TEC, TECPR1, TECPR2, TECR, TEDC1, TEDC2, TEDC2-AS1, TEF, TEFM,
TEK, TEKT1, TEKT2, TEKT4, TEKT5, TEKTIP1, TELO2, Telomerase-vert, TEN1, TEN1-CDK3, TENM2, TENM3, TENM4, TENM4-AS1, TENT2, TENT4A, TENT4B, TENT5A, TENT5B, TENT5C, TENT5C-DT, TEP1, TEPSIN, TERC, TERF1,
TERF2, TERLR1, TERT, TES, TESC, TESK1, TESK2, TESMIN, TET1, TET2, TET3, TEX10, TEX101, TEX12, TEX13A, TEX14, TEX19, TEX2, TEX22, TEX26, TEX26-AS1, TEX26-AS2, TEX261, TEX264, TEX30,
TEX38, TEX41, TEX47, TEX48, TEX52, TEX53, TEX55, TEX56P, TEX9, TF, TFAM, TFAP2A, TFAP2C, TFAP2E, TFAP4, TFB1M, TFB2M, TFCP2, TFCP2L1, TFDP1, TFDP2, TFE3, TFEB, TFEC, TFF1,
TFG, TFIP11, TFIP11-DT, TFPI, TFPI2, TFPT, TFR2, TFRC, TG, TGDS, TGFA, TGFB1, TGFB1I1, TGFB2, TGFB3, TGFBI, TGFBR1, TGFBR2, TGFBR3, TGFBR3L, TGFBRAP1, TGIF1, TGIF2, TGIF2-RAB5IF, TGILR,
TGM2, TGM4, TGM5, TGOLN2, TGS1, TH2LCRR, THADA, THAP1, THAP10, THAP11, THAP12, THAP12P3, THAP2, THAP3, THAP3P1, THAP4, THAP5, THAP6, THAP7, THAP7-AS1, THAP8, THAP9, THAP9-AS1, THBD, THBS1,
THBS2, THBS3, THBS3-AS1, THBS4, THBS4-AS1, THEM4, THEM5, THEM6, THEMIS2, THG1L, THNSL1, THNSL2, THOC1, THOC2, THOC3, THOC5, THOC6, THOC7, THOP1, THPO, THRA, THRAP3, THRB, THRSP, THSD1,
THSD4, THSD4-AS1, THSD7A, THSD7B, THTPA, THUMPD1, THUMPD2, THUMPD3, THUMPD3-AS1, THY1, THYN1, TIA1, TIAL1, TIALD, TIAM1, TIAM1-AS1, TIAM2, TICAM1, TICAM2, TICRR, TIE1, TIFA, TIGAR, TIGD1, TIGD2,
TIGD3, TIGD4, TIGD5, TIGD6, TIGD7, TIGIT, TIMCC, TIMELESS, TIMM10, TIMM10B, TIMM13, TIMM17A, TIMM17B, TIMM21, TIMM22, TIMM23, TIMM23B, TIMM29, TIMM44, TIMM50, TIMM8A, TIMM8B, TIMM9, TIMMDC1, TIMP1,
TIMP2, TIMP3, TIMP4, TINAGL1, TINCR, TINF2, TIPARP, TIPE1, TIPE2, TIPIN, TIPRL, TIRAP, TJAP1, TJP1, TJP2, TJP3, TK1, TK2, TKFC, TKT, TKTL1, TLCD1, TLCD2, TLCD3A, TLCD3B,
TLCD4, TLCD4-RWDD3, TLCD5, TLDC2, TLE1, TLE1-DT, TLE2, TLE3, TLE4, TLE5, TLE6, TLK1, TLK2, TLL1, TLL2, TLN1, TLN2, TLNRD1, TLR1, TLR10, TLR2, TLR3, TLR4, TLR5, TLR6,
TLR9, TLX2, TLX3, TM2D1, TM2D2, TM2D3, TM4SF1, TM4SF1-AS1, TM4SF18, TM4SF19, TM4SF19-AS1, TM4SF20, TM4SF4, TM4SF5, TM6SF1, TM7SF2, TM7SF3, TM9SF1, TM9SF2, TM9SF3, TM9SF4, TMA16, TMA7, TMA7B, TMBIM1,
TMBIM4, TMBIM6, TMC1, TMC4, TMC5, TMC5-AS1, TMC6, TMC7, TMC8, TMCC1, TMCC1-DT, TMCC2, TMCC3, TMCO1, TMCO2, TMCO4, TMCO6, TMED1, TMED10, TMED2, TMED3, TMED4, TMED5, TMED7, TMED7-TICAM2,
TMED8, TMED9, TMEFF1, TMEFF2, TMEM101, TMEM102, TMEM105, TMEM106A, TMEM106B, TMEM106C, TMEM107, TMEM108, TMEM109-DT, TMEM11, TMEM11-DT, TMEM114, TMEM115, TMEM116, TMEM117, TMEM120A, TMEM120B, TMEM121, TMEM121B, TMEM123, TMEM123-DT,
TMEM126A, TMEM126B, TMEM127, TMEM128, TMEM129, TMEM130, TMEM131, TMEM131L, TMEM132A, TMEM132B, TMEM132D, TMEM134, TMEM135, TMEM138, TMEM140, TMEM141, TMEM143, TMEM144, TMEM145, TMEM147, TMEM147-AS1, TMEM14A, TMEM14B, TMEM14B-DT, TMEM14C,
TMEM150A, TMEM150B, TMEM150C, TMEM151A, TMEM154, TMEM158, TMEM160, TMEM161A, TMEM161B, TMEM161B-DT, TMEM163, TMEM164, TMEM165, TMEM167A, TMEM167B, TMEM167B-DT, TMEM168, TMEM169, TMEM17, TMEM170A, TMEM170B, TMEM171, TMEM175, TMEM177, TMEM178A,
TMEM178B, TMEM179B, TMEM18, TMEM18-DT, TMEM181, TMEM182, TMEM183A, TMEM184A, TMEM184B, TMEM184B-AS1, TMEM184C, TMEM185A, TMEM185B, TMEM186, TMEM187, TMEM190, TMEM191A, TMEM191B, TMEM191C, TMEM192, TMEM196, TMEM198, TMEM198B, TMEM200A, TMEM200B,
TMEM200C, TMEM201, TMEM203, TMEM205, TMEM208, TMEM209, TMEM213, TMEM214, TMEM215, TMEM216, TMEM217, TMEM218, TMEM219, TMEM220-AS1, TMEM221, TMEM222, TMEM223, TMEM229B, TMEM230, TMEM231, TMEM232, TMEM234, TMEM237, TMEM238, TMEM240,
TMEM242, TMEM243, TMEM245, TMEM248, TMEM250, TMEM253, TMEM254, TMEM255A, TMEM255B, TMEM256, TMEM258, TMEM259, TMEM26, TMEM260, TMEM263, TMEM263-DT, TMEM265, TMEM266, TMEM266-AS1, TMEM267, TMEM268, TMEM272, TMEM273, TMEM30A-DT, TMEM33,
TMEM37, TMEM38A, TMEM39A, TMEM39B, TMEM40, TMEM41A, TMEM41B, TMEM42, TMEM43, TMEM44, TMEM45A, TMEM45B, TMEM47, TMEM50A, TMEM50B, TMEM51, TMEM51-AS1, TMEM52, TMEM52B, TMEM54, TMEM59, TMEM59L, TMEM60, TMEM61, TMEM62,
TMEM63A, TMEM63B, TMEM63C, TMEM64, TMEM65, TMEM67, TMEM68, TMEM69, TMEM70, TMEM71, TMEM72, TMEM72-AS1, TMEM74B, TMEM79, TMEM80, TMEM82, TMEM86A, TMEM86B, TMEM87A, TMEM87B, TMEM88, TMEM8B, TMEM9, TMEM91, TMEM92,
TMEM94, TMEM95, TMEM97, TMEM9B, TMF1, TMIE, TMIGD3, TMOD1, TMOD2, TMOD3, TMOD4, TMPO, TMPO-AS1, TMPOP2, TMPPE, TMPRSS11F, TMPRSS3, TMPRSS7, TMPRSS9, TMSB10, TMSB15A, TMSB15B, TMSB4X, TMSB4XP4, TMT1A,
TMT1B, TMTC1, TMTC2, TMTC3, TMTC4, TMUB1, TMUB2, TMX1, TMX2, TMX2-CTNND1, TMX3, TMX4, TNC, TNF, TNFAIP1, TNFAIP2, TNFAIP3, TNFAIP6, TNFAIP8, TNFRSF10A, TNFRSF10A-DT, TNFRSF10B, TNFRSF10B-AS1, TNFRSF10C, TNFRSF10D,
TNFRSF11A, TNFRSF11B, TNFRSF12A, TNFRSF14, TNFRSF17, TNFRSF19, TNFRSF1A, TNFRSF1B, TNFRSF21, TNFRSF6B, TNFRSF8, TNFSF10, TNFSF12, TNFSF12-TNFSF13, TNFSF13, TNFSF13B, TNFSF14, TNFSF4, TNFSF8, TNFSF9, TNIK, TNIP1, TNIP2, TNK1, TNK2,
TNKS, TNKS2, TNKS2-DT, TNN, TNNC2, TNNI2, TNNT1, TNNT2, TNNT3, TNPO1, TNPO2, TNPO3, TNR, TNRC18, TNRC6A, TNRC6B, TNRC6C, TNRC6C-AS1, TNS1, TNS2, TNS2-AS1, TNS3, TNS4, TNXB, TOB1,
TOB1-AS1, TOB2, TOE1, TOGARAM1, TOGARAM2, TOLLIP, TOLLIP-DT, TOM1, TOM1L1, TOM1L2, TOMM20, TOMM20L, TOMM22, TOMM34, TOMM40, TOMM40L, TOMM5, TOMM6, TOMM7, TOMM70, TONSL, TOP1, TOP1MT, TOP2A, TOP2B,
TOP3A, TOP3B, TOP6BL, TOPBP1, TOPORS, TOR1A, TOR1AIP1, TOR1AIP2, TOR1B, TOR2A, TOR3A, TOR4A, TOX, TOX-DT, TOX2, TOX4, TP53, TP53BP1, TP53BP2, TP53I11, TP53I13, TP53I3, TP53INP1, TP53INP2, TP53RK,
TP53TG5, TP63, TP73, TPBG, TPBGL, TPCN1, TPCN2, TPD52, TPD52L1, TPD52L2, TPGS1, TPGS2, TPH1, TPH2, TPI1, TPI1P2, TPK1, TPM1, TPM2, TPM3, TPM3P9, TPM4, TPMT, TPP1, TPP2,
TPPP, TPPP3, TPR, TPRA1, TPRG1, TPRG1-AS2, TPRG1L, TPRG1LP1, TPRKB, TPRN, TPRXL, TPSP1, TPST1, TPST2, TPT1, TPTE, TPTEP1, TPX2, TRA2A, TRA2B, TRABD, TRABD-AS1, TRABD2B, TRAC, TRADD,
TRAF1, TRAF2, TRAF3, TRAF3IP2, TRAF3IP2-AS1, TRAF3IP3, TRAF4, TRAF5, TRAF6, TRAF7, TRAFD1, TRAIP, TRAJ35, TRAJ41, TRAJ42, TRAJ5, TRAJ6, TRAJ61, TRAJ7, TRAK1, TRAK2, TRAM1, TRAM1L1, TRAM2, TRAM2-AS1,
TRANK1, TRAP1, TRAPPC1, TRAPPC10, TRAPPC11, TRAPPC12, TRAPPC13, TRAPPC14, TRAPPC2, TRAPPC2B, TRAPPC2L, TRAPPC3, TRAPPC4, TRAPPC5, TRAPPC6A, TRAPPC6B, TRAPPC8, TRAPPC9, TRARG1, TRAV1-2, TRAV10, TRAV12-2, TRAV13-1, TRAV13-2, TRAV16,
TRAV17, TRAV18, TRAV2, TRAV20, TRAV25, TRAV26-1, TRAV27, TRAV29DV5, TRAV3, TRAV30, TRAV32, TRAV35, TRAV36DV7, TRAV39, TRAV40, TRAV41, TRAV5, TRAV6, TRAV8-1, TRAV8-2, TRAV8-3, TRAV8-4, TRAV8-6, TRAV9-2, TRBV12-3,
TRBV13, TRBV14, TRBV15, TRBV2, TRBV20-1, TRBV20OR9-2, TRBV29-1, TRBV29OR9-2, TRBV5-1, TRBV5-5, TRBV5-6, TRBV5-7, TRBV6-7, TRBV6-8, TRBV7-3, TRBV7-9, TRBV8-1, TRBV9, TRCR1, TRDMT1, TREM1, TREML1, TREML2, TREML4, TRERF1,
TREX1, TREX2, TRG-AS1, TRGJ1, TRGJP, TRGJP1, TRGV1, TRGV2, TRGV3, TRGV4, TRGV5, TRGV5P, TRGV7, TRGV8, TRGV9, TRHDE, TRIAP1, TRIB1, TRIB2, TRIB3, TRIDDENT, TRIL, TRIM11, TRIM11-AS1, TRIM13,
TRIM14, TRIM15, TRIM16, TRIM16L, TRIM17, TRIM2, TRIM21, TRIM22, TRIM23, TRIM24, TRIM25, TRIM26, TRIM27, TRIM28, TRIM29, TRIM3, TRIM31-AS1, TRIM32, TRIM33, TRIM34, TRIM35, TRIM36, TRIM37, TRIM38, TRIM39,
TRIM4, TRIM41, TRIM44, TRIM45, TRIM46, TRIM47, TRIM5, TRIM52, TRIM56, TRIM59, TRIM59-IFT80, TRIM6, TRIM6-TRIM34, TRIM61, TRIM62, TRIM65, TRIM66, TRIM67, TRIM68, TRIM69, TRIM7, TRIM8, TRIM80P, TRIM9, TRIML2,
TRIO, TRIOBP, TRIP10, TRIP11, TRIP12, TRIP13, TRIP4, TRIP6, TRIQK, TRIR, TRIT1, TRMO, TRMT1, TRMT10A, TRMT10B, TRMT10C, TRMT11, TRMT112, TRMT13, TRMT1L, TRMT2A, TRMT44, TRMT5, TRMT6, TRMT61A,
TRMT61B, TRMT9B, TRMU, TRNAU1AP, TRNP1, TRNT1, TRO, TROAP, TRPC1, TRPC2, TRPC3, TRPC4, TRPC4AP, TRPC6, TRPC6P7, TRPC6P9, TRPC7, TRPC7-AS1, TRPM1, TRPM2, TRPM3, TRPM4, TRPM7, TRPM8, TRPS1,
TRPT1, TRPV2, TRPV3, TRRAP, TRUB1, TRUB2, TSACC, TSC1, TSC2, TSC22D1, TSC22D1-AS1, TSC22D2, TSC22D3, TSC22D4, TSEN15, TSEN2, TSEN34, TSEN54, TSFM, TSG101, TSGA10, TSHR, TSHZ1, TSHZ2, TSHZ3,
TSKS, TSKU, TSKU-AS1, TSLIG1, TSLIG2, TSLIG3B, TSLIG3C, TSLP, TSN, TSNARE1, TSNAX, TSNAX-DISC1, TSNAX-DT, TSNAXIP1, TSPAN1, TSPAN10, TSPAN11, TSPAN12, TSPAN13, TSPAN14, TSPAN15, TSPAN16, TSPAN17, TSPAN18, TSPAN19,
TSPAN2, TSPAN3, TSPAN31, TSPAN32, TSPAN4, TSPAN5, TSPAN6, TSPAN8, TSPAN9, TSPEAR, TSPEAR-AS1, TSPO, TSPOAP1, TSPOAP1-AS1, TSPYL1, TSPYL2, TSPYL4, TSPYL5, TSR1, TSR2, TSR3, TSSC2, TSSC4, TSSK3, TSSK6,
TST, TSTD1, TSTD2, TSTD3, TTBK1, TTBK2, TTC1, TTC12, TTC12-DT, TTC13, TTC14, TTC14-DT, TTC16, TTC17, TTC19, TTC21A, TTC21B, TTC22, TTC23, TTC23-AS1, TTC23L, TTC23L-AS1, TTC24, TTC27, TTC28,
TTC28-AS1, TTC3, TTC31, TTC32, TTC33, TTC34, TTC39A, TTC39B, TTC39C, TTC39C-AS1, TTC4, TTC41P, TTC5, TTC6, TTC7A, TTC7B, TTC8, TTC9, TTC9-DT, TTC9B, TTC9C, TTF1, TTF2, TTI1, TTI2,
TTK, TTL, TTLL1, TTLL11, TTLL12, TTLL13, TTLL2, TTLL3, TTLL4, TTLL5, TTLL6, TTLL7, TTLL8, TTLL9, TTN, TTPA, TTPAL, TTR, TTTY14, TTYH1, TTYH2, TTYH3, TUB, TUBA1A, TUBA1B,
TUBA1C, TUBA3FP, TUBA4A, TUBA4B, TUBAP10, TUBB, TUBB2A, TUBB2B, TUBB3, TUBB4A, TUBB4B, TUBB4BP1, TUBB4BP2, TUBB4BP4, TUBB6, TUBB8, TUBB8P1, TUBD1, TUBE1, TUBG1, TUBG2, TUBGCP2, TUBGCP3, TUBGCP4, TUBGCP5,
TUBGCP6, TUFM, TUFT1, TUG1, TULP1, TULP2, TULP3, TULP4, TUSC1, TUSC2, TUT1, TUT4, TUT7, TVP23B, TVP23C, TVP23C-CDRT4, TWF1, TWF2, TWF2-DT, TWIST1, TWIST2, TWNK, TWSG1, TWSG1-DT, TXK,
TXLNA, TXLNB, TXLNG, TXLNGY, TXN, TXN2, TXNDC11, TXNDC12, TXNDC12-AS1, TXNDC15, TXNDC16, TXNDC17, TXNDC2, TXNDC5, TXNDC9, TXNDC9P1, TXNIP, TXNL1, TXNL1P1, TXNL4A, TXNL4B, TXNRD1, TXNRD1-AS1, TXNRD2, TYK2,
TYMP, TYMS, TYRO3, TYROBP, TYRP1, TYSND1, TYW1, TYW1B, TYW2, TYW3, TYW5, TZMP1, U2AF1, U2AF1L4, U2AF2, U2SURP, U2SURP-AS1, U4, U47924.1, U47924.2, U62317.1, U62317.2, U73169.1, U8, UACA,
UAP1, UAP1L1, UBA1, UBA2, UBA3, UBA5, UBA52, UBA6, UBA6-DT, UBA7, UBAC1, UBAC2, UBAC2-AS1, UBALD1, UBALD2, UBAP1, UBAP1L, UBAP2, UBAP2L, UBASH3B, UBB, UBC, UBE2A, UBE2B, UBE2C,
UBE2D1, UBE2D2, UBE2D3, UBE2D4, UBE2E1, UBE2E2, UBE2E2-DT, UBE2E3, UBE2F, UBE2F-SCLY, UBE2G1, UBE2G2, UBE2H, UBE2I, UBE2J1, UBE2J2, UBE2K, UBE2L3, UBE2L5, UBE2L6, UBE2M, UBE2N, UBE2O, UBE2Q1, UBE2Q2,
UBE2Q2P1, UBE2Q2P11, UBE2Q2P13, UBE2Q2P6, UBE2Q2P7, UBE2R2, UBE2R2-AS1, UBE2S, UBE2T, UBE2U, UBE2V1, UBE2V1P10, UBE2V1P4, UBE2V1P7, UBE2V2, UBE2V2P1, UBE2W, UBE2Z, UBE3A, UBE3B, UBE3C, UBE3D, UBE4A, UBE4B, UBFD1,
UBIAD1, UBL3, UBL4A, UBL5, UBL7, UBL7-DT, UBLCP1, UBN1, UBN2, UBOX5, UBP1, UBQLN1, UBQLN1-AS1, UBQLN2, UBQLN4, UBR1, UBR2, UBR3, UBR4, UBR5, UBR7, UBTD1, UBTD2, UBTF, UBXN1,
UBXN10-AS1, UBXN11, UBXN2A, UBXN2B, UBXN4, UBXN6, UBXN7, UBXN7-AS1, UBXN8, UCHL1, UCHL1-DT, UCHL3, UCHL5, UCK1, UCK2, UCKL1, UCN2, UCP1, UCP2, UEVLD, UFC1, UFD1, UFD1-AS1, UFL1, UFM1,
UFSP1, UFSP2, UGCG, UGDH, UGDH-AS1, UGGT1, UGGT2, UGP2, UGT1A6, UGT2A3, UGT2A3P7, UGT2B10, UGT2B11, UGT2B15, UGT2B17, UGT2B28, UGT2B7, UGT3A2, UGT8, UHMK1, UHRF1, UHRF2, UICLM, UIMC1, ULBP1,
ULBP3, ULK1, ULK2, ULK3, ULK4, UMAD1, UMLILO, UMODL1, UMODL1-AS1, UMPS, UNC119, UNC119B, UNC13A, UNC13B, UNC13D, UNC45A, UNC50, UNC5A, UNC5B, UNC5C, UNC5CL, UNC5D, UNC79, UNC80, UNC93B1,
UNG, UNK, UNKL, UNKL-AS1, UPB1, UPF1, UPF2, UPF3A, UPF3B, UPK1A, UPK3A, UPK3B, UPP1, UPP2, UPRT, UQCC1, UQCC2, UQCC3, UQCC4, UQCC5, UQCC6, UQCR10, UQCR11, UQCRB, UQCRB-AS1,
UQCRBP2, UQCRC1, UQCRC2, UQCRFS1-DT, UQCRH, UQCRQ, URB1, URB2, URGCP, URGCP-MRPS24, URI1, URM1, UROD, UROS, USB1, USE1, USF1, USF2, USF3, USH1G, USH2A, USHBP1, USO1, USP1, USP10,
USP11, USP12, USP13, USP14, USP15, USP16, USP18, USP19, USP2, USP2-AS1, USP20, USP21, USP22, USP24, USP25, USP27X, USP27X-DT, USP28, USP29, USP3, USP3-AS1, USP30, USP31, USP32, USP33,
USP34, USP34-DT, USP35, USP36, USP37, USP38, USP38-DT, USP39, USP4, USP40, USP42, USP43, USP44, USP45, USP46, USP46-DT, USP47, USP48, USP49, USP5, USP51, USP53, USP54, USP6NL, USP6NL-AS1,
USP7, USP7-AS1, USP8, USP9X, USPL1, UST, UTP11, UTP14A, UTP15, UTP18, UTP20, UTP23, UTP25, UTP3, UTP4, UTP6, UTRN, UTS2B, UTY, UVSSA, UXS1, UXT, UXT-AS1, VAC14, VAMP1,
VAMP2, VAMP3, VAMP4, VAMP5, VAMP7, VAMP8, VANGL1, VANGL2, VAPA, VAPB, VARS1, VARS2, VASH1, VASH2, VASN, VASP, VAT1, Vault-3, VAV1, VAV2, VAV3, VAV3-AS1, VAX1, VBP1, VCAN,
VCAN-AS1, VCF1, VCF2, VCL, VCP, VCPIP1, VCPKMT, VDAC1, VDAC2, VDAC3, VDR, VEGFA, VEGFB, VEGFC, VEPH1, VESTAR, VEZF1, VEZT, VGF, VGLL2, VGLL3, VGLL4, VHL, VILL, VIM,
VIM-AS1, VIP, VIPAS39, VIPR1, VIRMA, VIRMA-DT, VIT, VKORC1, VKORC1L1, VLDLR, VLDLR-AS1, VMA12, VMA21, VMA22, VMAC, VMP1, VN1R104P, VN1R2, VN1R28P, VN1R38P, VNN2, VNN3P, VOPP1, VPS11, VPS13A,
VPS13A-AS1, VPS13B, VPS13B-DT, VPS13C, VPS13D, VPS16, VPS18, VPS25, VPS26A, VPS26B, VPS26C, VPS28, VPS29, VPS33A, VPS33B, VPS33B-DT, VPS35, VPS35L, VPS35P1, VPS36, VPS37A, VPS37B, VPS37C, VPS37D, VPS39,
VPS41, VPS45, VPS4A, VPS4B, VPS50, VPS51, VPS51P4, VPS52, VPS53, VPS54, VPS72, VPS8, VPS9D1, VPS9D1-AS1, VRK1, VRK2, VRK3, VRTN, VSIG1, VSIG10, VSIG10L, VSIR, VSTM2A, VSTM2B, VSTM2B-DT,
VSTM2L, VSTM4, VSX1, VTA1, VTCN1, VTI1A, VTI1B, VTN, VTRNA1-1, VTRNA1-2, VTRNA1-3, VTRNA2-1, VWA1, VWA2, VWA3A, VWA5A, VWA5B1, VWA5B2, VWA7, VWA8, VWA8-AS1, VWC2L, VWCE, VWDE, VXN,
WAC, WAPL, WAPL-DT, WARS1, WARS1P1, WARS2, WARS2-AS1, WAS, WASF1, WASF2, WASH3P, WASHC2A, WASHC2C, WASHC2FP, WASHC3, WASHC4, WASHC5, WASIR2, WASL, WASL-DT, WBP1, WBP11, WBP1LP1, WBP2, WBP2NL,
WBP4, WDCP, WDFY1, WDFY2, WDFY3, WDFY3-AS2, WDFY4, WDHD1, WDPCP, WDR1, WDR11, WDR11-DT, WDR12, WDR13, WDR17, WDR18, WDR19, WDR20, WDR24, WDR25, WDR26, WDR27, WDR3, WDR31, WDR33,
WDR35, WDR35-DT, WDR36, WDR37, WDR38, WDR4, WDR41, WDR43, WDR44, WDR45, WDR45B, WDR46, WDR47, WDR48, WDR5, WDR53, WDR54, WDR55, WDR59, WDR5B, WDR5B-DT, WDR6, WDR62, WDR64, WDR7,
WDR70, WDR73, WDR74, WDR75, WDR76, WDR77, WDR81, WDR82, WDR83, WDR83OS, WDR86, WDR86-AS1, WDR87, WDR89, WDR90, WDR91, WDR93, WDR97, WDSUB1, WEE1, WEE2-AS1, WFDC1, WFDC10A, WFDC12, WFDC2,
WFDC21P, WFDC3, WFDC5, WFIKKN1, WFS1, WHAMM, WHR1, WHRN, WHSC1L2P, WIF1, WIPF1, WIPF2, WIPI1, WIPI2, WIZ, WLS, WNK1, WNK2, WNK3, WNK4, WNT1, WNT10A, WNT10B, WNT11, WNT2B,
WNT3, WNT4, WNT5A, WNT5A-AS1, WNT5B, WNT7A, WNT7B, WNT9A, WNT9B, WRAP53, WRAP73, WRN, WRNIP1, WSB1, WSB2, WSCD1, WSCD2, WT1, WT1-AS, WTAP, WTAPP1, WTIP, WWC1, WWC2, WWC2-AS1,
WWC2-AS2, WWC3, WWOX, WWP1, WWP1-AS1, WWP2, WWTR1, WWTR1-AS1, XAB2, XBP1, XCR1, XDH, XIAP, XIST, XK, XKR4-AS1, XKR6, XKR7, XKR8, XKR9, XKRX, XNDC1N, XPA, XPC, XPNPEP1,
XPNPEP3, XPO1, XPO4, XPO5, XPO6, XPO7, XPOT, XPOTP1, XPR1, XRCC1, XRCC2, XRCC3, XRCC4, XRCC5, XRCC6, XRN1, XRN2, XRRA1, XTBD1, XXYLT1, XXYLT1-AS1, XXYLT1-AS2, XYLB, XYLT1, XYLT2,
YAE1, YAE1-DT, YAF2, YAP1, YAP1-DT, YARS1, YARS2, YBEY, YBX1, YBX1P7, YBX2, YBX3, YDJC, YEATS4, YES1, YIF1A, YIF1B, YIPF1, YIPF2, YIPF3, YIPF4, YIPF5, YIPF6, YIPF7, YJEFN3,
YJU2, YJU2B, YKT6, YLPM1, YME1L1, YOD1, YPEL1, YPEL2, YPEL3, YPEL3-DT, YPEL4, YPEL5, YRDC, YTHDC1, YTHDC2, YTHDF1, YTHDF2, YTHDF3, YTHDF3P1, YWHAB, YWHAE, YWHAG, YWHAH, YWHAH-AS1, YWHAQ,
YWHAQP10, YWHAZ, YY1, YY1AP1, Y_RNA, Z82214.1, Z82217.1, Z82244.2, Z83839.2, Z83851.1, Z85994.1, Z93241.1, Z93930.2, Z93930.3, Z94721.1, Z95114.4, Z95331.1, Z97205.1, Z97653.1, Z98752.4, Z99289.2, Z99572.1, Z99774.1, Z99943.1, ZACN,
ZAR1, ZAR1L, ZBBX, ZBED1, ZBED11, ZBED3, ZBED3-AS1, ZBED4, ZBED5, ZBED5-AS1, ZBED6, ZBED8, ZBED8L, ZBP1, ZBTB1, ZBTB10, ZBTB11, ZBTB11-AS1, ZBTB12, ZBTB14, ZBTB16, ZBTB17, ZBTB18, ZBTB2, ZBTB20,
ZBTB20-AS1, ZBTB20-AS4, ZBTB20-AS5, ZBTB21, ZBTB22, ZBTB24, ZBTB25, ZBTB26, ZBTB3, ZBTB33, ZBTB34, ZBTB35, ZBTB37, ZBTB38, ZBTB39, ZBTB4, ZBTB40, ZBTB41, ZBTB42, ZBTB43, ZBTB44, ZBTB44-DT, ZBTB45, ZBTB46, ZBTB47,
ZBTB48, ZBTB49, ZBTB5, ZBTB6, ZBTB7A, ZBTB7B, ZBTB7C, ZBTB8A, ZBTB8B, ZBTB9, ZC2HC1A, ZC2HC1C, ZC3H10, ZC3H11A, ZC3H12A, ZC3H12C, ZC3H12D, ZC3H13, ZC3H14, ZC3H15, ZC3H18, ZC3H3, ZC3H4, ZC3H6, ZC3H7A,
ZC3H7B, ZC3H8, ZC3HAV1, ZC3HAV1L, ZC3HC1, ZC4H2, ZCCHC10, ZCCHC12, ZCCHC14, ZCCHC17, ZCCHC2, ZCCHC24, ZCCHC4, ZCCHC7, ZCCHC8, ZCCHC9, ZCRB1, ZCWPW1, ZCWPW2, ZDHHC1, ZDHHC11, ZDHHC12, ZDHHC13, ZDHHC14, ZDHHC16,
ZDHHC17, ZDHHC18, ZDHHC19, ZDHHC2, ZDHHC20, ZDHHC20P2, ZDHHC21, ZDHHC22, ZDHHC23, ZDHHC24, ZDHHC3, ZDHHC4, ZDHHC5, ZDHHC6, ZDHHC7, ZDHHC8, ZDHHC8BP, ZDHHC9, ZEB1, ZEB1-AS1, ZEB2, ZEB2-AS1, ZER1, ZFAND1, ZFAND2A,
ZFAND2A-DT, ZFAND2B, ZFAND3, ZFAND3-DT, ZFAND4, ZFAND5, ZFAND6, ZFAS1, ZFAT, ZFC3H1, ZFHX2, ZFHX3, ZFHX3-AS1, ZFHX4, ZFP1, ZFP2, ZFP3-DT, ZFP30, ZFP36, ZFP36L1, ZFP36L2, ZFP41, ZFP42, ZFP62, ZFP64,
ZFP69, ZFP69B, ZFP82, ZFP90, ZFP91, ZFPL1, ZFPM1, ZFPM1-AS1, ZFPM2, ZFR, ZFTA, ZFTRAF1, ZFX, ZFX-AS1, ZFYVE1, ZFYVE16, ZFYVE19, ZFYVE21, ZFYVE26, ZFYVE27, ZFYVE28, ZFYVE9, ZG16, ZG16B, ZGLP1,
ZGPAT, ZGRF1, ZHX1, ZHX1-C8orf76, ZHX2, ZHX3, ZIC1, ZIC2, ZIC4, ZIC5, ZIK1, ZIM2-AS1, ZKSCAN1, ZKSCAN2, ZKSCAN2-DT, ZKSCAN3, ZKSCAN4, ZKSCAN5, ZKSCAN7, ZKSCAN8, ZMAT1, ZMAT2, ZMAT3, ZMAT4, ZMAT5,
ZMIZ1, ZMIZ1-AS1, ZMIZ2, ZMPSTE24, ZMYM1, ZMYM2, ZMYM3, ZMYM4, ZMYM5, ZMYM6, ZMYND10, ZMYND11, ZMYND12, ZMYND15, ZMYND19, ZMYND8, ZNF10, ZNF101, ZNF106, ZNF107, ZNF112, ZNF114, ZNF12, ZNF121, ZNF123P,
ZNF132, ZNF133, ZNF134, ZNF135, ZNF136, ZNF138, ZNF14, ZNF140, ZNF141, ZNF142, ZNF143, ZNF143-AS1, ZNF146, ZNF148, ZNF155, ZNF16, ZNF160, ZNF165, ZNF169, ZNF17, ZNF174, ZNF18, ZNF180, ZNF181, ZNF182,
ZNF184, ZNF185, ZNF189, ZNF19, ZNF195, ZNF2, ZNF20, ZNF200, ZNF202, ZNF205, ZNF207, ZNF211, ZNF212, ZNF213, ZNF213-AS1, ZNF214, ZNF215, ZNF217, ZNF219, ZNF22-AS1, ZNF221, ZNF222, ZNF223, ZNF224, ZNF225,
ZNF225-AS1, ZNF226, ZNF227, ZNF229, ZNF23, ZNF230, ZNF230-DT, ZNF232, ZNF232-AS1, ZNF233, ZNF234, ZNF235, ZNF236, ZNF236-DT, ZNF24, ZNF248, ZNF25, ZNF25-DT, ZNF250, ZNF251, ZNF252P, ZNF252P-AS1, ZNF254, ZNF256, ZNF26,
ZNF260, ZNF263, ZNF266, ZNF267, ZNF268, ZNF271P, ZNF273, ZNF274, ZNF276, ZNF276-AS1, ZNF277, ZNF277-AS1, ZNF28, ZNF280B, ZNF280C, ZNF280D, ZNF281, ZNF282, ZNF283, ZNF284, ZNF286A, ZNF286B, ZNF292, ZNF295-AS1, ZNF296,
ZNF29P, ZNF3, ZNF30, ZNF300, ZNF302, ZNF304, ZNF311, ZNF316, ZNF317, ZNF318, ZNF319, ZNF320, ZNF321P, ZNF322, ZNF324, ZNF324B, ZNF326, ZNF329, ZNF331, ZNF333, ZNF334, ZNF335, ZNF337, ZNF337-AS1, ZNF33A,
ZNF33B, ZNF34, ZNF341, ZNF341-AS1, ZNF343, ZNF345, ZNF346, ZNF347, ZNF35, ZNF350, ZNF354A, ZNF354B, ZNF354C, ZNF362, ZNF366, ZNF367, ZNF37A, ZNF383, ZNF384, ZNF385A, ZNF385C, ZNF385D, ZNF391, ZNF394, ZNF395,
ZNF396, ZNF397, ZNF398, ZNF407-AS1, ZNF408, ZNF41, ZNF410, ZNF414, ZNF416, ZNF417, ZNF418, ZNF419, ZNF420, ZNF423, ZNF425, ZNF426, ZNF426-DT, ZNF428, ZNF429, ZNF43, ZNF430, ZNF431, ZNF432, ZNF433, ZNF433-AS1,
ZNF436, ZNF436-AS1, ZNF438, ZNF439, ZNF44, ZNF440, ZNF441, ZNF442, ZNF443, ZNF444, ZNF445, ZNF446, ZNF449, ZNF45, ZNF451, ZNF460, ZNF460-AS1, ZNF461, ZNF462, ZNF467, ZNF468, ZNF470, ZNF470-DT, ZNF473, ZNF474,
ZNF474-AS1, ZNF475, ZNF48, ZNF480, ZNF483, ZNF484, ZNF485, ZNF486, ZNF487, ZNF488, ZNF490, ZNF491, ZNF493, ZNF496, ZNF497, ZNF500, ZNF501, ZNF502, ZNF503, ZNF503-AS1, ZNF503-AS2, ZNF506, ZNF507, ZNF510, ZNF511,
ZNF511-PRAP1, ZNF512, ZNF512B, ZNF513, ZNF514, ZNF516, ZNF516-AS1, ZNF516-DT, ZNF517, ZNF518A, ZNF521, ZNF524, ZNF525, ZNF526, ZNF527, ZNF529, ZNF529-AS1, ZNF530, ZNF532, ZNF536, ZNF540, ZNF541, ZNF543, ZNF544, ZNF546,
ZNF547, ZNF548, ZNF550, ZNF551, ZNF552, ZNF554, ZNF555, ZNF556, ZNF557, ZNF558, ZNF559, ZNF559-ZNF177, ZNF561, ZNF561-AS1, ZNF562, ZNF564, ZNF565, ZNF566, ZNF566-AS1, ZNF567, ZNF568, ZNF569, ZNF56P, ZNF57, ZNF570,
ZNF571, ZNF572, ZNF573, ZNF574, ZNF575, ZNF576, ZNF577, ZNF579, ZNF580, ZNF581, ZNF582, ZNF582-DT, ZNF583, ZNF584, ZNF585A, ZNF585B, ZNF586, ZNF587, ZNF587B, ZNF589, ZNF592, ZNF593, ZNF594, ZNF594-DT, ZNF596,
ZNF597, ZNF598, ZNF600, ZNF605, ZNF606, ZNF606-AS1, ZNF607, ZNF608, ZNF609, ZNF610, ZNF611, ZNF613, ZNF614, ZNF615, ZNF616, ZNF618, ZNF619, ZNF620, ZNF621, ZNF622, ZNF623, ZNF624, ZNF626, ZNF627, ZNF628,
ZNF629, ZNF638, ZNF639, ZNF641, ZNF644, ZNF646, ZNF648, ZNF649, ZNF649-AS1, ZNF652, ZNF652-AS1, ZNF653, ZNF654, ZNF655, ZNF658, ZNF66, ZNF664, ZNF668, ZNF669, ZNF670, ZNF670-ZNF695, ZNF672, ZNF674, ZNF674-AS1, ZNF675,
ZNF677, ZNF680, ZNF682, ZNF684, ZNF687, ZNF687-AS1, ZNF688, ZNF689, ZNF691, ZNF691-DT, ZNF692, ZNF692-DT, ZNF695, ZNF696, ZNF697, ZNF699, ZNF7, ZNF70, ZNF700, ZNF701, ZNF702P, ZNF703, ZNF704, ZNF705A, ZNF706,
ZNF708, ZNF71, ZNF710, ZNF713, ZNF714, ZNF717, ZNF721, ZNF736, ZNF738, ZNF74, ZNF740, ZNF746, ZNF747, ZNF747-DT, ZNF749, ZNF750, ZNF75A, ZNF75D, ZNF76, ZNF761, ZNF763, ZNF764, ZNF765, ZNF766, ZNF767P,
ZNF768, ZNF77, ZNF770, ZNF771, ZNF772, ZNF773, ZNF774, ZNF775, ZNF775-AS1, ZNF776, ZNF778, ZNF778-DT, ZNF780A, ZNF780B, ZNF781, ZNF782, ZNF783, ZNF784, ZNF785, ZNF786, ZNF787, ZNF789, ZNF79, ZNF790, ZNF790-AS1,
ZNF791, ZNF792, ZNF799, ZNF8, ZNF8-DT, ZNF8-ERVK3-1, ZNF800, ZNF804A, ZNF805, ZNF808, ZNF81, ZNF813, ZNF814, ZNF816, ZNF816-ZNF321P, ZNF818P, ZNF821, ZNF823, ZNF827, ZNF829, ZNF83, ZNF830, ZNF833P, ZNF836, ZNF837,
ZNF839, ZNF84, ZNF84-DT, ZNF841, ZNF843, ZNF845, ZNF85, ZNF850-DT, ZNF852, ZNF853, ZNF860, ZNF862, ZNF865, ZNF875, ZNF879, ZNF888, ZNF891, ZNF892, ZNF91, ZNF92, ZNF93, ZNFX1, ZNG1A, ZNG1B, ZNG1E,
ZNHIT1, ZNHIT2, ZNHIT3, ZNHIT6, ZNRD2, ZNRF1, ZNRF2, ZNRF3, ZNRF3-AS1, ZP1, ZP3, ZPBP, ZPLD1, ZPR1, ZRANB2, ZRANB2-DT, ZRANB3, ZRSR2, ZSCAN1, ZSCAN10, ZSCAN12, ZSCAN16, ZSCAN16-AS1, ZSCAN18, ZSCAN2,
ZSCAN21, ZSCAN22, ZSCAN23, ZSCAN25, ZSCAN26, ZSCAN29, ZSCAN30, ZSCAN31, ZSCAN32, ZSCAN5A, ZSCAN5A-AS1, ZSCAN9, ZSWIM1, ZSWIM2, ZSWIM3, ZSWIM4, ZSWIM6, ZSWIM7, ZSWIM8, ZSWIM9, ZUP1, ZW10, ZWILCH, ZWINT, ZXDC,
ZYG11A, ZYG11B, ZYX, ZZEF1, ZZZ3

Factor: SMC3 (structural maintenance of chromosomes 3)
